ZNF138 (zinc finger protein 138)
Homo sapiens, ChEA3 tissue library, cervix

Content: genes co-expressed with the factor in samples of this tissue

Co-expressed genes (300):
RP13-104F24.1, FOXH1, VN1R1, RP11-80H18.3, ZBTB24, ZNF215, RP11-213G2.3, CDKL3, PDE7A, NPY6RP, FDPSP8, KLHL2, OR10V3P, TMEM218, RP11-32P22.1, CTD-2062A1.2, CTBS, RP11-297L17.6, LRRC18, HAAO, EIF3LP1, KLKP1, CD46P1, RP11-489M13.1, ATP5MC1P3,
KCNA1, YWHAQP7, SEC61A2, RP11-420K14.2, TTC39DP, ANP32D, RP11-419L20.2, RP11-157D18.2, TDO2, GCSHP4, RPL34P3, ELOCP22, AC005189.6, RP13-313G19.2, ZNF733P, TRMT112P3, RP11-323C15.1, RPS6P21, BEND7P1, NANOGP7, USP12PX, KARS1P3, NANOGP8, TPM3P8, OR52K3P,
CYP2R1, EBLN2, NDUFB4P3, PURA, TMSB4XP2, RP11-680H20.1, RPL23AP19, SIGLEC12, NAPB, TMEM220, RP11-807C20.2, PRSS30P, CCR3, ZNF738, ZNF24, SLC35B3, POLI, STIM2, HNRNPA3P2, FCRL4, UBXN2B, TMEM167A, PTAR1, MROH7-TTC4, IPO7P1,
RP11-299H22.3, RP11-343H5.4, ANXA2P2, FAM197Y3, CLEC4M, CYCSP40, TMEM70, TMEM167B, MTRF1, PTS, ZSCAN16, SUSD3, ARHGAP19-SLIT1, RPL23AP75, FERRY3, HSF2, SLC66A3, SASS6, ZNF709, RPA4, MYSM1, ZBTB44, EXOC6, ASIC4, THAP5P1,
FSBP, TPR, SACM1L, CNPY1, AP1AR, MTND5P24, SPATA31C1, CTA-246H3.11, SYNJ1, TCERG1L, RPL5P27, LSMEM1, USP6, C1orf141, PNISR, CFAP418, KIAA1586, AC005300.5, ARPC4-TTLL3, MBD4, TRAPPC13, ADH4, ZRANB2, EFCAB7, BIVM,
FASLG, DNAJC28, ODR4, ARG1, ZBTB33, NCK1, CBR4, RESF1, CACNA1F, GKAP1, BCLAF1, QRSL1, SIKE1, KATNBL1, CGRRF1, ASB14, ADAT2, RPS18P6, AC092569.2, HNRNPDL, USP33, RPSA2, TLCD4-RWDD3, TMED5, RP11-409K15.1,
TTLL2, ACP7, EML5, FUBP1, GNPAT, MTERF3, APOA2, RGS17, MSANTD4, TRPM1, NUFIP2, ZNF260, SAXO6, SRR, KLHL8, FRG1GP, TEX15, RNF170, DNAJB14, STARD3NL, IGHVIII-44, TRMT13, RP11-583F2.1, RPL9P18, CXCR2P1,
EML4, GZF1, GABRA4, DCAF4L2, RPL6P8, ZNF12, FAM197Y7, PBX4, LYSMD4, TPM3P4, VPS54, DDX10P1, SRSF11, TMX2P1, RP11-797H7.1, MINAR2, ARHGEF12, KITLG, ELK4, CCDC28A, TESPA1, SLC25A27, MACO1, NR2C1, PPBP,
MFSD8, LPGAT1, P2RX1, ASZ1, AC006130.4, KRT8P25, KCNMB3, SLC12A1, BNIP3P1, RP3-468K18.6, SLC19A4P, SAGE1, RP11-767N6.2, RP11-128B16.5, SETD4, FRG1FP, UNC50, RP11-445P17.5, ZNF749, APC, RP11-762H8.2, GPR18, ZC3HAV1L, CCDC158, EPHX4,
CCDC54, ZMYM2, ACER1, RCHY1, TXLNGY, GNPDA2, RP11-568G11.4, RBM17, TSPAN32, MTCP1, FLI1, ZC3H11A, MTX3, HFE, ZMAT3, C1QTNF2, METTL4, RP11-390G14.1, LRRC77P, CEP290, KLHL9, CCDC17, USP45, LURAP1, ATP5F1AP10,
PEX2, TTC41P, WAC, FASTKD1, SLC5A3, STRN, YOD1, CHUK, IFT27, APPL1, RP11-119H12.1, NHLRC3, PFKFB2, HCFC2, SLC6A16, DACH2, RP11-83A24.1, RPL23AP16, TEX56P, DENND11, ZGRF1, PAXBP1, FRMD1, BCL2, FBXO9,
TATDN1P1, PRKD3, RP11-265B8.5, ZBTB6, EPM2A, BCKDHB, AC026248.1, PREPL, CXCR2, ZZZ3, RP11-731C17.1, ZNF772, TMEM126B, RBM26, NRBF2P5, SIRPD, BOD1L1, PRKAA2, CPEB4, ZNF680, RLF, ATG4C, RP11-687F6.4, CEP97, FMO9P
